# NEK2 (NIMA related kinase 2)

Organism: Homo sapiens
Source: KEA3, PhosphoSitePlus 2021 library
Content: substrates from PhosphoSitePlus

Substrates (15):
NEK2, PPP1CC, CEP250, SGO1, FANCA, DVL3, CNTROB, TRIOBP, EEF2, TP53, LRRC45, GAS2L1, NPM1, TERF1, NDC80
